Ohdo syndrome
Caenorhabditis elegans, Alliance of Genome Resources disease annotations

A syndrome that is characterized by blepharophimosis, ptosis, dental hypoplasia, hearing impairment and intellectual disability.

Identifier: DOID:0060289
Synonyms: Blepharophimosis Syndrome Ohdo Type; mental retardation, congenital heart disease, blepharophimosis, blepharoptosis and hypoplastic teeth; Ohdo Blepharophimosis syndrome; Ohdo-Madokoro-Sonoda syndrome; tetra-amelia, ectodermal dysplasia, and lacrimal duct abnormality
Parent terms: is a ptosis; is a blepharophimosis; is a intellectual disability; is a congenital heart disease; is a ectodermal dysplasia; is a syndrome; is a Ectromelia
Evidence codes: IEA electronic annotation

Associated genes (1):
- dpy-22 (Mediator of RNA polymerase II transcription subunit 12): implicated via orthology, IEA based on MED12 (Hsa)
